MYLK2 (myosin light chain kinase 2)
Homo sapiens, KEA3, mentha library

Content: binding partners from mentha

Interacting proteins (23):
- ADRB2 (adrenoceptor beta 2)
- BTK (Bruton tyrosine kinase)
- ELP1 (elongator acetyltransferase complex subunit 1)
- ESR1 (estrogen receptor 1)
- ESR2 (estrogen receptor 2)
- FBXO11 (F-box protein 11)
- GTF2A1 (general transcription factor IIA subunit 1)
- HSP90AA1 (heat shock protein 90 alpha family class A member 1)
- HSP90AB1 (heat shock protein 90 alpha family class B member 1)
- MAP3K1 (mitogen-activated protein kinase kinase kinase 1)
- MAP3K3 (mitogen-activated protein kinase kinase kinase 3)
- MAPK7 (mitogen-activated protein kinase 7)
- MEF2C (myocyte enhancer factor 2C)
- NFKB2 (nuclear factor kappa B subunit 2)
- PCK1 (phosphoenolpyruvate carboxykinase 1)
- RPS6KA4 (ribosomal protein S6 kinase A4)
- SMDT1 (single-pass membrane protein with aspartate rich tail 1)
- SMURF2 (SMAD specific E3 ubiquitin protein ligase 2)
- TMEM260 (transmembrane protein 260)
- TNFRSF1B (TNF receptor superfamily member 1B)
- TRAF2 (TNF receptor associated factor 2)
- YWHAQ (tyrosine 3-monooxygenase/tryptophan 5-monooxygenase activation protein theta)
- YWHAZ (tyrosine 3-monooxygenase/tryptophan 5-monooxygenase activation protein zeta)
